# Erythroid Progenitors 6 Paul Et Al. 2015

Organism: Homo sapiens
Source: Enrichr library MAGNET 2023
Set type: genes differentially expressed in disease samples or models against controls
Resource: https://magnet-winterlab.herokuapp.com/

Genes (66):
- ACTL6A (actin like 6A)
- ALKBH8 (alkB homolog 8, tRNA methyltransferase)
- ANAPC1 (anaphase promoting complex subunit 1)
- AQP11 (aquaporin 11)
- ARID2 (AT-rich interaction domain 2)
- ARL4A (ARF like GTPase 4A)
- BRF1 (BRF1 general transcription factor IIIB subunit)
- COX5B (cytochrome c oxidase subunit 5B)
- COX6B2 (cytochrome c oxidase subunit 6B2)
- DCAF4 (DDB1 and CUL4 associated factor 4)
- DCLK2 (doublecortin like kinase 2)
- DTX3 (deltex E3 ubiquitin ligase 3)
- EBNA1BP2 (EBNA1 binding protein 2)
- EIF4EBP1 (eukaryotic translation initiation factor 4E binding protein 1)
- ELAVL1 (ELAV like RNA binding protein 1)
- ETFDH (electron transfer flavoprotein dehydrogenase)
- EXT1 (exostosin glycosyltransferase 1)
- FRAT2 (FRAT regulator of Wnt signaling pathway 2)
- GCLM (glutamate-cysteine ligase modifier subunit)
- GDF3 (growth differentiation factor 3)
- GOLM1 (golgi membrane protein 1)
- GTF2A2 (general transcription factor IIA subunit 2)
- HSPD1 (heat shock protein family D (Hsp60) member 1)
- IL31RA (interleukin 31 receptor A)
- INTS8 (integrator complex subunit 8)
- KTI12 (KTI12 chromatin associated homolog)
- LAP3 (leucine aminopeptidase 3)
- LEFTY1 (left-right determination factor 1)
- LRPPRC (leucine rich pentatricopeptide repeat containing)
- LYAR (Ly1 antibody reactive)
- MBP (myelin basic protein)
- MED7 (mediator complex subunit 7)
- MMP14 (matrix metallopeptidase 14)
- MSH6 (mutS homolog 6)
- MTA1 (metastasis associated 1)
- MTA2 (metastasis associated 1 family member 2)
- NFE2L2 (NFE2 like bZIP transcription factor 2)
- NQO1 (NAD(P)H quinone dehydrogenase 1)
- NT5C2 (5'-nucleotidase, cytosolic II)
- PACSIN2 (protein kinase C and casein kinase substrate in neurons 2)
- PCBP1 (poly(rC) binding protein 1)
- PEX11A (peroxisomal biogenesis factor 11 alpha)
- PHACTR4 (phosphatase and actin regulator 4)
- PLSCR1 (phospholipid scramblase 1)
- PPA1 (inorganic pyrophosphatase 1)
- PPIF (peptidylprolyl isomerase F)
- PRDX6 (peroxiredoxin 6)
- PRELID2 (PRELI domain containing 2)
- PRPF19 (pre-mRNA processing factor 19)
- RAB4A (RAB4A, member RAS oncogene family)
- RPL18 (ribosomal protein L18)
- SAMD14 (sterile alpha motif domain containing 14)
- SCAF11 (SR-related CTD associated factor 11)
- SF3B3 (splicing factor 3b subunit 3)
- SLC25A39 (solute carrier family 25 member 39)
- SMYD2 (SET and MYND domain containing 2)
- SNRPD2 (small nuclear ribonucleoprotein D2 polypeptide)
- SNX5 (sorting nexin 5)
- SRRM1 (serine and arginine repetitive matrix 1)
- STRAP (serine/threonine kinase receptor associated protein)
- TINAGL1 (tubulointerstitial nephritis antigen like 1)
- TMEM41A (transmembrane protein 41A)
- TRIB2 (tribbles pseudokinase 2)
- TXNL1 (thioredoxin like 1)
- UBA1 (ubiquitin like modifier activating enzyme 1)
- USP10 (ubiquitin specific peptidase 10)
